Organism: Arabidopsis thaliana
Source: Gene Ontology annotations
Aspect: molecular function
Evidence codes: IBA biological aspect of ancestor

Genes annotated directly (1):
- DAW1 (Transducin/WD40 repeat-like superfamily protein): enables, IBA

GO term: myosin II binding
Binding to a class II myosin, any member of the class of 'conventional' double-headed myosins that includes muscle myosin.
Identifier: GO:0045159
Parent terms: is a myosin binding
